# SU8686

Organism: Homo sapiens
Source: Harmonizome dataset CCLE Cell Line Gene CNV Profiles
Set type: cell line
Association: gene-cell line associations by copy number variation of gene across cell lines
Measurement: copy number variation by microarray

Homo sapiens (human) pancreatic adenocarcinoma cell line. The line was developed from a wedge biosy of a liver metastasis of a pancreatic ductal carcinoma. (BRENDA Tissue and Enzyme Source Ontology, BTO_0001904)

High copy number (414):
VRK3, ITPKC, SNAR-B1, SNAR-B2, MIA-RAB4B, COQ8B, MYH14, ZNF473, KCNC3, CYP2A7, NUMBL, CYP2A6, RAB4B-EGLN2, MIA, ZNF473CR, ABCD2, SNRPA, IZUMO2, REDIC1, NAPSB, SNAR-D, RAB4B, ACTMAP, EGLN2, KIF21A,
SIRT2, HNRNPL, RINL, ECH1, SARS2, CCER2, MRPS12, NFKBIB, FBXO17, LTBP4, SPTBN4, SHKBP1, LRRC37A, ARL17B, PANX1, SERTAD1, BLVRB, PRX, SERTAD3, PLD3, HIPK4, SKP1P2, STRAP, LEUTX, DYRK1B,
FBL, MAP3K10, MIR641, C19orf47, CCNP, TTC9B, AKT2, CLC, TIMM50, EID2B, PLEKHG2, LOC100129935, DLL3, ZNF546, RPS16, EID2, LGALS13, SELENOV, PSMC4, LGALS17A, LGALS16, LGALS14, SUPT5H, SAMD4B, ZFP36,
PAF1, MED29, MIR4530, MGST1, LMO3, ZNF780A, ZNF780B, ZNF829, LOC644189, ZFP82, LOC728752, ZNF566, ZNF529, ZNF382, ZNF567, ZNF260, ZNF461, IFNL3, ACP7, NCCRP1, SYCN, IFNL2, PAK4, FBXO27, ARL17A,
CPNE8, A4GALT, FXYD5, FXYD7, LGI4, FXYD1, FXYD3, ZNF383, ZNF585B, ZNF585A, EPS8, DERA, CRABP1, HPN-AS1, ZNF792, GRAMD1A, SCN1B, HPN, ERP27, ARHGDIB, PDE6H, MGP, RERG, PTPRO, FCGBP,
ZNF181, ZNF599, ZNF790, ZNF345, ZNF790-AS1, FFAR3, ZNF568, KIRREL2, NFKBID, NPHS1, HCST, TYROBP, APLP1, SDHAF1, ALKBH6, SYNE4, CLIP3, LRFN3, ZNF420, LOC284412, HSPB6, LIN37, PROSER3, ARHGAP33, PRODH2,
IGFLR1, U2AF1L4, PSENEN, IFNL1, LRFN1, GMFG, MTMR3, ALG10B, ZNF850, LOC400685, ZNF146, ZNF565, CAPNS1, COX7A1, TBCB, POLR2I, USF2, HAMP, FAM187B, MIR5196, CD22, FFAR1, MAG, MIR3974, THAP8,
LOC100134317, LINC00665, ZFP14, GAPDHS, TMEM147, ETV2, KRTDAP, ZBTB32, COX6B1, LOC100506469, SBSN, DMKN, UPK1A-AS1, UPK1A, FFAR2, RBM42, HAUS5, KMT2B, ZNF607, ZNF781, ZFP30, ZNF571, ZNF875, SOCS5, ZNF30,
LINC00904, LOC100128682, LSR, ATP4A, ZNF540, ZNF571-AS1, ZNF793, ZNF570, ZNF569, ZNF527, WDR62, RPL23AP7, GTPBP2, LINC03040, VEGFA, LINC01512, UBE2E3, MAD2L1BP, MRPS18A, RSPH9, AGMO, PRKN, POLH, SNTG2, ABCC10,
SLC22A7, CRIP3, TTBK1, ZNF318, XPO5, POLR1C, YIPF3, TJAP1, DLK2, LRRC73, KLHDC3, CNPY3, PTCRA, GNMT, CUL7, PPP2R5D, PEX6, MEA1, MRPL2, RRP36, BYSL, MED20, USP49, SRF, CUL9,
DNPH1, TRERF1, TAF8, C6orf132, GUCA1A, CCND3, PTK7, CACNA1C, KLC4, ETNK1, C2CD5, PEX39, RPL7L1, BICRAL, ATP6V0CP3, TBCC, PRPH2, ETV1, INTS13, FGFR1OP2, UBR2, BHLHE41, LINC00290, LCA5, AADAT,
STOX2, SSPN, NEK1, ITPR2, LOC100507424, RHNO1, MIR920, FOXM1, CLCN3, HPF1, RASSF8-AS1, SH3RF1, ANKRD36, MGC45800, TRAPPC11, RWDD4, CBR4, CLDN22, CLDN24, ING2, LOC389247, CDKN2AIP, HAND2-AS1, HAND2, HMGB2,
SAP30, SCRG1, HPGD, MFAP3L, LOC283440, CLEC18C, ADAM29, PALLD, LOC100506085, MIR4276, ITFG2, NRIP2, FKBP4, RASSF8, CEP44, FBXO8, MIR1305, LMNTD1, MTNR1A, WWC2-AS2, CIBAR1P2, GALNT7, CACNA1C-IT3, TRIML2, ZFP42,
TRIML1, LINC00941, ENPP6, TENM3, GLRA3, DCTD, TMTC1, TULP3, MIR4302, GUCA1B, MRPS10, IPO8, CAPRIN2, LINC00940, MIR3649, DCP1B, ANXA10, FLJ38576, WNT5B, F11, LOC339975, CACNA1C-AS1, F11-AS1, LINC00477, DDX60L,
CACNA1C-AS4, LINC00942, SPATA4, SPCS3, FBXL14, KLKB1, CYP4V2, LRTM2, DDX60, B4GALNT3, ETFBKMT, AMN1, ASB5, WDR17, HSP90AA4P, SPOCK3, DDX11-AS1, DDX11, OVCH1, ADIPOR2, FRG1, KLHL42, AGA, WWC2, DENND5B-AS1,
NEIL3, VEGFC, PDLIM3, UFSP2, CFAP96, LRP2BP, CCDC110, ANKRD37, ACSL1, LOC731424, MIR3945, SLED1, CACNA2D4, KDM5A, RAD52, CCDC77, PTHLH, SOX5, TLL1, TSPAN11, FAR2, ERGIC2, LINC01093, HELT, TUBA3D,
TLR3, ZNF804A, CCDC91, SORBS2, MANSC4, REP15, MRPS35, TRIM61, FAM218A, TMEM192, TRIM60, NINJ2, CASP3, CENPU

Low copy number (898):
TMEM221, DCAKD, LOC100130357, ADCK5, NRN1, LOC729987, DEFB108B, IFT22, LINC02907, HDHD2, MIR3691, RIPK1, HTATSF1P2, NQO2, BPHL, LOC100507194, TUBB2A, PPP1R3G, FAM50B, LINC01011, FAM217A, TUBB2B, PRP4K, ECI2, SUPT3H,
AKR1E2, COL5A1, RNF182, CD83, RANBP9, NOL7, MCUR1, PAX2, SIRT5, TBC1D7, HULC, ERVFRD-1, SCARNA27, SLC35B3, SMIM13, EEF1E1, BLOC1S5, PIP5K1P1, EEF1E1-BLOC1S5, SSR1, SNRNP48, DSP, BMP6, PRXL2A, ZNF165,
ZSCAN12P1, ZKSCAN8, ZSCAN16, OR2B6, H2AC16, H1-5, H2AC17, H2BC17, OR2B2, H3C12, H4C13, H3C11, H2AC14, H2AC13, H2BC13, H3C10, LOC100131289, H2BC14, H4C11, H2AC15, H4C12, H2BC15, ZNF391, ZNF204P, ZNF184,
VN1R10P, POM121L2, PRSS16, H2AC11, H4C9, H2AC12, LOC100270746, H2BC12, H2BC11, MIR3143, MRS2, KAAG1, HDGFL1, H3C8, H2BC10, TDP2, ALDH5A1, ACOT13, ABT1, ZNF322, HMGN4, NRSN1, HCG11, LOC285819, BTN1A1,
H4C8, C6orf62, H2AC2P, BTN2A2, BTN3A2, H4C6, H4C7, H3C7, H2BC9, H2AC4, H3C2, SLC17A4, PRL, SLC17A1, SLC17A2, H4C2, SLC17A3, LINC01012, TRIM38, BTN2A3P, H4C1, H1-1, H3C1, ID4, NBAT1,
SOX4, BTN3A3, NHLRC1, TPMT, RPL17, SNORD58A, SNORD58C, SNORD58B, MIR1539, RPL17-C18orf32, C18orf32, PHACTR1, MIR4743, RPP40, PIK3C3, CD24, ELOA3DP, ELOA3BP, ELOA2, ELOA3P, SLC24A4, ELOVL2, IER3IP1, ACAA2, SCARNA17,
SYT4, LOC100131655, TEX56P, ZNF236, STARD6, C18orf54, SERPINB1, SERPINB6, SERPINB9P1, SERPINB9, MIR4645, KCNH5, TPGS2, PSTPIP2, MIR4318, CHCHD3, TXNDC5, SLC14A1, LOC400655, DNLZ, TMEM43, ZCCHC24, OR10P1, CARD9, TFAP2A,
TFAP2A-AS1, EDN1, LINC00518, MIR5689, MAK, RIOK1, TMEM170B, PAK1IP1, TMEM14C, TMEM14B, RREB1, CAGE1, PALM2AKAP2, LY86, DEK, GMNN, RIPOR2, KIAA0319, CMAHP, BTN3A1, H1-2, H2BC1, H2AC1, SCGN, KDM1B,
RBM24, MIR5583-1, MIR5583-2, RNF144B, H4C3, H1-6, MIR548A1, H2AC6, H2BC4, KIF13A, CHSY3, NUP153, MIR4744, GPSM1, DKFZP434A062, KC6, LINC00240, TXNL1, FHOD3, HAUS1, LIPG, ARK2N, ST8SIA5, TPRG1, SERHL2,
GALR1, RRP7BP, ZBTB7C, CRYZ, MYLIP, MIR4639, SLC66A2, TXNL4A, HSBP1L1, GPLD1, SNORA37, POLI, IRF4, DYNAP, TMEM236, CCDC68, ZCCHC2, RAB27B, LINC01600, WRNIP1, RPS4Y2, MIR4319, LINC00908, MIR511, EPG5,
SLC38A1, SNAPC4, BCL2, GFOD1, HIVEP1, H4C4, H2BC6, ELOVL2-AS1, LHX3, QSOX2, H1-4, H2BC5, NARS1, FECH, BOD1L2, ST8SIA3, H1-3, HFE, FAM8A1, H3C6, H2BC8, H2AC8, SMAD7, MIR122, MIR3591,
MC4R, RPL34-DT, LOC100505474, LOC100505549, CDYL, FOXC1, ATP5F1A, PMAIP1, CFAP53, MBD1, CXXC1, F13A1, SMAD2, CPLX1, SALL3, JARID2, TMEM132D, SMIM21, KIAA1328, HUS1B, CYP1B1-AS1, SIGLEC15, LOC100506207, FOXF2, FOXQ1,
PASD1, GUSBP2, GMPR, CDH20, H2BC7, H4C5, H3C4, H2AC7, LY86-AS1, CLIC5, LOC100505817, ZNF532, MRC1, LMAN1, GRP, RAX, MIR4320, PIAS2, SLC25A52, B4GALT6, ZNF826P, ZNF737, TRAPPC8, RNF125, RNF138,
MIR302F, DSC2, DSC1, MIR31HG, LOC286359, DTNBP1, OR4C11, PHLPP1, BTN2A1, PXDC1, ZNF516, GCM2, ADTRP, SKA1, DSC3, CAP2, CPLX4, OACYLP, ZNF24, ZNF271P, ZNF396, INO80C, ARK2C, ABLIM3, C6orf52,
TTR, LOC100652770, MEP1B, RBFA, PARD6G-AS1, MIR3975, MIR187, C18ORF21, WBP11P1, DYM, MBD2, DSG3, DSG1, TAFA4, KLHL14, EXOC2, LINC-ROR, LYRM4, PI4KAP1, TMEM191B, RIMBP3, LOC339298, H2BC3, H3C3, CHAT,
MIR4529, SYCP2L, LRRC23, ONECUT2, GALNT1, DTNA, NRXN3, MAPRE2, TIMM21, FBXO15, LOXHD1, KATNAL2, NOL4, DSG2, SLC39A6, ELP2, GCNT2, C18orf63, CYB5A, ADNP2, E2F3, GMDS-DT, LIG1, ATP9B, RPS6KA6,
ZNF407-AS1, CNDP1, PTGR3, TSHZ1, CNDP2, RNF152, VIPR2, DSG4, SEC11C, ASXL3, ATP8B1, IFNA7, IFNA10, PARD6G, RIT2, NFATC1, RPL13, DIPK1C, RELCH, ALPK2, ZNF397, ZSCAN30, REXO6P, NEDD9, SOD2,
MYLK4, SLC22A23, PSMG4, CDH19, SLC39A12, WDR4, RELN, CCDC178, MIR548AV, AFG1L, MBOAT1, MIR3689F, MIR3689C, FCN1, MIR3689D1, FCN2, MIR3689B, MIR3689D2, MIR3689A, MIR3689E, HLA-DQB1, IQSEC1, MIR924HG, MIR5011, DSEL,
CACNA2D3, TNFRSF11A, HTR2C, LOC401557, SORCS3, TBC1D16, TCF4, BLOC1S5-TXNDC5, IFNA16, SERPINB2, HMSD, SERPINB13, SERPINB12, SERPINB7, VPS4B, KDSR, SERPINB3, ZNF407, CTDP1, OLFM1, MOCOS, LOC400654, AMIGO2, SERPINB4, THADA,
SERPINB10, CDKAL1, UPK3BL1, POLR2J2, RTTN, PCED1B-AS1, PCED1B, MIR4698, PIGN, SERPINB5, LOC285768, MRO, XG, RASA4, SPDYE2B, SPDYE2, CTIF, VSTM1, RPAP3, TGFBR3, TFPT, TARM1, IFNA17, IFNA4, CDH7,
RHEBL1, FAM186B, MCRS1, KCNH3, TUBA1C, TUBA1A, SPATS2, PRPH, LOC100335030, DNAJC22, C1QL4, TROAP, CPT1B, CHKB-CPT1B, FAM167A, MGST2, MIR371B, MIR372, MIR373, MIR371A, PRPF31, CNOT3, LENG1, TSEN34, MIR517C,
MIR516B1, MIR518A2, MIR518E, MIR520H, MIR516A1, MIR527, MIR521-1, MIR519A1, MIR522, ENDOU, OSCAR, NDUFA3, ASIC1, SMARCD1, AQP2, LOC283332, AQP5, AQP6, GPD1, RACGAP1, BCDIN3D-AS1, BCDIN3D, SERPINB8, SETBP1, MAPK4,
CACNG6, RND1, PRKAG1, KMT2D, DDN, WNT10B, CACNB3, DDX23, FMNL3, PRPF40B, ADCY6, MIR4701, DHH, CCNT1, SPMIP11, LMBR1L, TUBA1B, SNORA2B, CD226, SASH1, LINC00938, TMBIM6, GAREM1, MIR1293, LIMA1,
CERS5, COX14, HACD4, ATXN1, NLRP12, TMC4, HNRNPA1P10, MBOAT7, MIR515-1, MIR515-2, MIR519E, MIR520E, MIR526A1, MIR518F, MIR526B, MIR518B, MIR518C, MIR1283-1, MIR524, MIR520F, MIR523, MIR525, MIR520C, MIR517A, MIR519C,
MIR520A, MIR520B, MIR521-2, MIR519D, MIR518D, MIR1283-2, MIR518A1, MIR519B, MIR516B2, MIR526A2, MIR516A2, MIR519A2, MED26, SLC38A2, TWF1, LINC01630, MEX3C, FKBP11, WNT1, ARF3, LALBA, OR8S1, ANP32D, LYLDT1, SNORA2A,
MIR1291, KANSL2, SNORA2C, MYADM, TMX3, FAM186A, NCKAP5L, IFNA21, GMDS, MIR512-2, MIR1323, MIR512-1, MIR498, IFNB1, MIR520G, MIR520D, MIR517B, SLC48A1, FAIM2, CYP4F12, IFNA5, IFNA14, NRCAM, YAF2, ME2,
CACNG8, MIR935, ZNF641, PUS7L, IRAK4, H1-7, IFNW1, CACNG7, DRC2, ZCRB1, CAMK1D, SCAF11, TPSG1, DPRX, ASB8, PFKM, RPRD1A, CCDC184, OR10AD1, SENP1, COL2A1, TMEM106C, HDAC7, RAPGEF3, SLC38A4,
SOCS6, NAIP, RPS9, KLHL9, DBX2, LRRK2, NLRP4, GXYLT1, GUSBP9, ZNF808, LOC284379, GAS7, ZNF813, ZNF331, LARP4, ARID2, ZNF137P, FAM90A27P, BIRC8, VN1R4, ZNF845, IFNA6, LINC00305, RACGAP1P1, IFNA13,
VDR, ZNF347, IFNA2, NLRP13, ZNF701, TPM3P9, ZNF534, PPHLN1, DIP2B, ZNF611, ZNF600, OR4S2, OR4C6, TSPEAR, OR4P4, CCDC102B, IFNA22P, VN1R2, PLEKHA8P1, ZNF665, ZNF321P, ZNF320, ELAC1, PRICKLE1, ZNF880,
MIR643, ZNF528, SMIM17, ZNF470, ZNF71, TMEM86B, ZNF610, MTAP, MBP, CBLN2, NLRP5, PPP6R1, HSPBP1, CACNA1H, BRSK1, PPP2R1A, ZNF836, ZNF616, ZNF784, ZNF677, ZNF415, LOC643542, MYO5B, NLRP8, ZNF765,
ZNF578, ZNF761, ZNF766, ZNF480, ZNF835, ZFP28, MDFI, PTPRH, LILRP2, LILRA2, LILRB1, LILRA1, TTTY11, ERVV-2, ERVV-1, NCR1, GALP, SBK3, SSC5D, SBK2, ZNF628, NAT14, ZNF865, SHISA7, ISOC2,
ZNF524, ZNF579, FIZ1, ZNF160, FLRT3, ZNF581, ZNF580, CCDC106, EPN1, CNTN1, TMEM150B, IL11, COX6B2, TMEM190, KMT5C, GARIN5B, ZNF614, ZNF432, GPR32, SNORD88C, UBE2S, NELL2, LAIR1, LAIR2, KIR3DX1,
LILRA4, LENG9, CDC42EP5, TTYH1, LENG8, HAS1, FPR1, ZSCAN5B, ZSCAN5A, ZNF542P, ZNF582-DT, ZNF583, ZNF667-AS1, ZNF471, LILRB2, EPS8L1, MIR99B, MIRLET7E, MIR125A, MIR4752, SPACA6, DNAAF3, PPP1R12C, SYT5, ZNF702P,
ZNF816, ZNF816-ZNF321P, ZNF444, ZNF787, ZNF175, LINC01530, CEACAM18, SIGLEC8, SIGLEC6, SIGLEC9, SIGLEC7, ZNF613, ZNF350, ZNF615, U2AF2, NLRP9, RPL28, TMEM238, ADAMTS20, FCAR, SNORD88B, ACP4, SNORD88A, C19orf48P, KLK3,
OBP2A, LCN1, PAEP, LINC01502, PTOV1, MIR4749, FPR2, ZNF525, ENTR1, PMPCA, INPP5E, C9orf163, SEC16A, SKAP1, MALT1, PEG3-AS1, ZIM2, PEG3, MIMT1, ZNF667, TNNI3, SERPINB11, LILRB4, MIR4751, NLRP7,
KLK5, KLK8, KLK9, LOC100129083, SIGLEC10, KLK12, KLK10, KLK14, KLK11, CTU1, KLK13, SIGLEC17P, SIGLECL1, IGLON5, CD33, C19orf84, NKG7, ETFB, VSIG10L, CLDND2, LIM2, SOHLH1, LCN9
